# positive regulation of long-term synaptic potentiation (GO:1900273)

Organism: Mus musculus
Source: miEAA, GO Annotations indirect mature

microRNAs (100):
mmu-miR-106a-5p, mmu-miR-10a-3p, mmu-miR-1192, mmu-miR-1195, mmu-miR-1199-5p, mmu-miR-128-3p, mmu-miR-129-1-3p, mmu-miR-129-2-3p, mmu-miR-129-5p, mmu-miR-130a-3p, mmu-miR-130b-3p, mmu-miR-133a-3p, mmu-miR-134-5p, mmu-miR-135a-5p, mmu-miR-136-5p, mmu-miR-139-5p, mmu-miR-148a-3p, mmu-miR-148b-3p, mmu-miR-149-5p, mmu-miR-152-3p, mmu-miR-155-5p, mmu-miR-15a-5p, mmu-miR-16-5p, mmu-miR-17-5p, mmu-miR-181a-5p,
mmu-miR-1843b-5p, mmu-miR-185-5p, mmu-miR-187-3p, mmu-miR-1894-3p, mmu-miR-190a-5p, mmu-miR-1964-5p, mmu-miR-19a-3p, mmu-miR-19b-3p, mmu-miR-200b-3p, mmu-miR-200c-3p, mmu-miR-204-5p, mmu-miR-20a-5p, mmu-miR-223-3p, mmu-miR-24-3p, mmu-miR-26a-5p, mmu-miR-27a-5p, mmu-miR-301a-3p, mmu-miR-301b-3p, mmu-miR-3064-5p, mmu-miR-3065-5p, mmu-miR-3082-5p, mmu-miR-3085-3p, mmu-miR-3087-3p, mmu-miR-3089-5p, mmu-miR-3098-3p,
mmu-miR-30e-5p, mmu-miR-3108-5p, mmu-miR-324-3p, mmu-miR-329-3p, mmu-miR-340-5p, mmu-miR-346-5p, mmu-miR-3470a, mmu-miR-3473a, mmu-miR-34a-5p, mmu-miR-34b-5p, mmu-miR-34c-5p, mmu-miR-362-3p, mmu-miR-380-3p, mmu-miR-382-5p, mmu-miR-425-5p, mmu-miR-449a-5p, mmu-miR-449b, mmu-miR-449c-5p, mmu-miR-466d-5p, mmu-miR-466f-3p, mmu-miR-466i-3p, mmu-miR-466i-5p, mmu-miR-466k, mmu-miR-466l-5p, mmu-miR-466q,
mmu-miR-467f, mmu-miR-495-3p, mmu-miR-511-5p, mmu-miR-5114, mmu-miR-5135, mmu-miR-539-5p, mmu-miR-541-5p, mmu-miR-665-3p, mmu-miR-669c-3p, mmu-miR-672-3p, mmu-miR-683, mmu-miR-694, mmu-miR-7018-3p, mmu-miR-7023-3p, mmu-miR-7068-3p, mmu-miR-709, mmu-miR-758-3p, mmu-miR-759, mmu-miR-764-3p, mmu-miR-7a-5p, mmu-miR-7b-5p, mmu-miR-804, mmu-miR-882, mmu-miR-9-5p, mmu-miR-93-5p
